Gene set: Gliomatosis cerebri
Species: Homo sapiens
Database: Enrichr library DisGeNET
Set type: genes associated with a disease
Resource: https://www.disgenet.org

Genes (9):
CD44 FGFR4 IDH1 INA MMP9 MSH6 PTEN TNC TP53
